# Betaxolol hydrochloride

Organism: Homo sapiens
Source: DSigDB
Evidence: ChEMBL activity

Targets (1):
- EHMT2 (euchromatic histone lysine methyltransferase 2): Potency 35481.3 nM
